WAY-604612
Homo sapiens, Probes & Drugs

Targets (4):
- FFP: biochemical pActivity 4.4
- RORC (RAR related orphan receptor C): biochemical pActivity 4.9
- GFER (growth factor, augmenter of liver regeneration): biochemical pActivity 5.19
- PHKA2 (phosphorylase kinase regulatory subunit alpha 2): biochemical pActivity 5.1
